Gene list: TG(18:1(9Z)/18:1(11Z)/20:3(5Z,8Z,11Z))
Species: Homo sapiens
Database: Harmonizome dataset HMDB Metabolites of Enzymes
Link: http://www.hmdb.ca/metabolites/HMDB49883
Set type: metabolite
Association: protein-metabolite associations by manual literature curation
Measurement: association by literature curation

Genes (34):
CES1, LIPA, APOE, CPT1B, LIPC, LIPF, MGLL, MOGAT2, MOGAT1, CD36, MOGAT3, APOA5, PNPLA3, LPL, PNLIP, PNLIPRP2, LIPG, APOC3, CEL, APOA1, MTTP, PLB1, DGAT1, SLC27A1, APOA4,
PNPLA4, APOB, LIPE, PNLIPRP1, P4HB, CPT2, CETP, CPT1A, DGAT2
